Transcription factor: SP2 (Sp2 transcription factor) (part 7 of 7)
Species: Homo sapiens
Database: UniBind robust binding sites
Method: ChIP-seq peaks with a well-placed motif match, within 1000 bases of a transcription start site; from most of the collection's experiments

Genes with a site, most supported first, continued:
AC025287.2, ADAMTS18, AC025284.1, VAT1L, DYNLRB2, ENSG00000259867, CDYL2, CMIP, AC099524.1, ENSG00000197943, SDR42E1, MPHOSPH6, ENSG00000261029, SLC38A8, ADAD2, KLHL36, CIBAR2, AC018695.9, NR3C1P1, LOC124903750, JPH3, AC126696.1, ZNF469, CBFA2T3, ACSF3,
ANKRD11-AS2, DPEP1, TUBB3, AC092143.2, DOC2B, RPH3AL, ENSG00000262294, ABR, SCARF1, TLCD2, ENSG00000262903, P2RX5, P2RX5-TAX1BP3, HASPIN, ALOX15, GLTPD2, CHRNE, SLC13A5, TEKT1, ALOX12P2, ENSG00000215067, RNASEK, TNFSF12, TNFSF12-TNFSF13, SNORA48,
CD68, EFNB3, VAMP2, ENSG00000263620, SNORD118, TMEM107, ENSG00000266824, LINC00324, PFAS, DNAH9, TVP23C, TVP23C-CDRT4, ENSG00000251537, AC005324.5, TRIM16, ZNF287, AC055811.3, NT5M, RAI1-AS1, SREBF1, FLII, AC127537.1, ENSG00000289213, AC007952.4, SNORD3D,
ENSG00000263934, SLC47A1, ULK2, SPECC1-DT, ENSG00000233098, ENSG00000265099, NATD1, KCNJ12, AC068418.1, NOS2, LYRM9, ENSG00000266202, LOC124900402, NLK, IFT20, TLCD1, AC010761.6, TRAF4, AC010761.2, AC024267.3, DHRS13, AC104564.3, GIT1, ANKRD13B, ENSG00000266120,
BLMH, TEFM, ENSG00000278977, ENSG00000280033, RHBDL3, ENSG00000287506, CDK5R1, TMEM98, TMEM132E, TMEM132E-DT, SLFN13, LHX1, LHX1-DT, ENSG00000289110, MRPL45, LOC101929494, SRCIN1, CISD3, CWC25, MIR4727, FBXO47, CACNB1, ENSG00000265460, PPP1R1B, TCAP,
PNMT, CSF3, SNORD124, MIR6884, MED24, NR1D1, KRT10-AS1, KRT19, KRT42P, ENSG00000278954, NT5C3B, KLHL11, ENSG00000267765, RAMP2, RAMP2-AS1, IFI35, LOC124904138, RNU2-4P, ENSG00000267166, AC007993.2, ENSG00000261514, CCDC43, ENSG00000279879, DBF4B, ADAM11,
MIR6783, FMNL1, ENSG00000267446, ENSG00000264070, MAPT, MAPT-IT1, ARL17B, ARL17A, TBX21, HOXB2, HOXB-AS1, ENSG00000239552, HOXB3, HOXB4, HOXB5, HOXB6, HOXB7, SAMD14, AC002401.1, PPP1R9B, ENSG00000249406, LOC101927253, ABCC3, COX11, STXBP4,
TMEM100, AKAP1-DT, MSI2, ENSG00000286732, ENSG00000280233, ENSG00000285930, RNF43, ENSG00000285897, SEPTIN4, LOC124904154, RNVU1-34, RNFT1, RNFT1-DT, ENSG00000279369, TCAM1P, AC127029.2, PRR29, PRKCA, CACNG5, LINC01482, SSTR2, ENSG00000264860, MIF4GD, MIF4GD-DT, MIR6785,
SPHK1, SNHG16, AC015802.4, AC015802.1, LOC122455342, SEPTIN9-DT, AC111170.1, AC021683.6, LINC01993, AC022966.1, CEP295NL, AC100788.1, MIR4739, LINC02078, AC116025.2, SLC26A11, SGSH, RNF213, RPTOR, ENSG00000289764, CHMP6, ENSG00000280351, ENSG00000279187, ENSG00000289913, MIR4740,
AC110285.4, ENSG00000278200, ENSG00000289140, AC139149.1, AC139530.1, ENSG00000262660, MRPL12, SLC25A10, MAFG, MILIP, AC132872.2, HEXD, OGFOD3, WDR45B, ENSG00000279613, MIR8078, ROCK1P1, COLEC12, CETN1, AP001178.1, ENOSF1, ENSG00000265179, NDC80, METTL4, CBX3P2,
LPIN2, LINC01895, ENSG00000177337, ENSG00000262001, AKAIN1, ENSG00000285575, TMEM200C, LOC121725015, AP001021.3, LAMA1, PTPRM, RAB31, APCDD1, GNAL, ENSG00000267165, ENSG00000266955, ADGRA3P1, AP005264.1, LDLRAD4, GREB1L, GREB1L-DT, AC027449.1, SLC35D4, ANKRD29, LAMA3,
ZNF521, AC090206.1, AQP4-AS1, CHST9, LOC107985126, DSG2, AC021549.1, KLHL14, CCDC178, ASXL3, ENSG00000267642, AC104985.2, ZSCAN30, ZNF271P, AC011815.1, GALNT1, FHOD3, ARK2C, PIAS2, IER3IP1, ENSG00000267228, ZBTB7C, CTIF, SMAD7, DYM,
MYO5B, CCDC68, CCBE1, RNF152, SOCS6, TSHZ1, ZNF516-DT, MBP, NFATC1, ENSG00000286186, SLC66A2, HSBP1L1, PARD6G, PLPP2, AC010641.2, ENSG00000266933, GZMM, HCN2, ENSG00000267036, AC004156.1, PALM, ENSG00000267530, LOC101928450, AC005379.1, WDR18,
ENSG00000279753, EFNA2, AC005329.2, NDUFS7, GAMT, APC2, MEX3D, ENSG00000267125, AC012615.4, AC012615.5, CSNK1G2-AS1, BTBD2, ENSG00000275468, DOT1L, DOT1L-AS1, TIMM13, MIR7108, LMNB2, LINC01775, GNA15, S1PR4, ENSG00000289471, CELF5, DOHH, PIP5K1C,
ENSG00000266989, ATCAY, SHD, SH3GL1, PTPRS, TINCR, ENSG00000289543, ENSG00000267299, ENSG00000275234, AC008760.2, ZNF358, ENSG00000268614, AC010336.3, NFILZ, ZNF317, UBL5, OLFM2, SHFL, ANGPTL6, ICAM4-AS1, ZGLP1, ICAM3, MIR1238, MIR6793, YIPF2,
TIMM29, EPOR, ACP5, ZNF763, ENSG00000214189, ENSG00000290812, ENSG00000269242, MAN2B1, WDR83, TRIR, JUNB, PRDX2, THSD8, MAST1, FARSA, GADD45GIP1, DAND5, AC011446.3, PODNL1, IL27RA, AC022098.2, LOC124904642, AC011509.3, ENSG00000267147, SLC1A6,
EPHX3, LOC124904643, MIR1470, ENSG00000269516, ENSG00000279198, CPAMD8, ANO8, BST2, BISPR, RPS18P13, PIK3R2, ENSG00000268173, IQCN, MIR3189, SSBP4, ENSG00000268938, AC005387.2, CRTC1, GDF1, CERS1, HOMER3, TM6SF2, ENSG00000267629, TSSK6, NDUFA13,
ENSG00000258674, ZNF626, ENSG00000269110, LOC105372321, AC074135.1, ZNF675, AC092279.1, POP4, ENSG00000267760, ENSG00000267662, NUDT19, ENSG00000267475, RHPN2, LRP3, CEBPA, CEBPA-DT, ENSG00000277013, ENSG00000289539, AC010504.1, GPI, PDCD2L, WTIP, HPN, FXYD7, ENSG00000288942,
DMKN, LRFN3, SYNE4, ZFP82, ZNF382, ZNF850, ZNF850-DT, ZNF790-AS1, ZNF829, ZNF568, ZNF793, ZNF793-AS1, ZFP30, PPP1R14A, SPINT2, KCNK6, CATSPERG, RYR1, AC067969.2, LOC124904710, ENSG00000267375, RINL, CCER2, NCCRP1, ENSG00000268510,
ENSG00000290031, ENSG00000288919, MIR4530, SUPT5H, DLL3, SELENOV, EID2B, AC011500.3, ZNF546, ZNF780A, AC005614.1, ENSG00000269749, LTBP4, ENSG00000255730, PCAT19, CEACAM21, AC243960.1, GRIK5, TMEM145, MIR8077, CD177, CADM4, AC006213.2, ENSG00000267191, ZNF223,
ZNF225-AS1, ZNF225, ZNF234, ENSG00000289428, ZNF233, PVR, BCAM, APOC1, APOC2, NKPD1, MARK4, MIR330, EML2-AS1, FBXO46, SIX5, ENSG00000291298, ENSG00000269151, AC008635.1, MEIS3, AC073548.2, KPTN, ENSG00000268061, ELSPBP1, AC011466.1, GRIN2D,
SULT2B1, MAMSTR, PLEKHA4, MIR6798, SAXO3, KCNA7, TEAD2, FLT3LG, ENSG00000273189, PRR12, CPT1C, AC011495.3, TSKS, SIGLEC16, SYT3, SHANK1, KLK15, KLK10, KLK13, ZNF175, ENSG00000289967, ENSG00000269388, LINC01530, ZNF350, ZNF614,
ENSG00000291131, ZNF331, ENSG00000228323, CACNG8, TMC4, RPS9, AC245052.1, ENSG00000224579, FCAR, ENSG00000267265, AC010327.8, AC010327.5, AC010327.7, MIR6802, ENSG00000267706, IL11, SHISA7, LINC01864, ZNF582, ZNF582-DT, TPRG1LP1, ZNF671, ZNF418, ZNF329, RPS5,
MIR4754, ALKAL2, TMEM18, TMEM18-DT, SNTG2, SNTG2-AS1, ENSG00000290112, ADI1, LOC124907725, AC108488.1, COLEC11, SOX11, ENSG00000224128, RNF144A, AC093904.1, ASAP2, AC010969.1, CYS1, ODC1, ENSG00000257135, MYCN, MYCNOS, OSR1, ENSG00000224361, DNMT3A,
DTNB, GAREM2, OTOF, KCNK3, SUPT7L, SLC4A1AP, LINC01460, LCLAT1, EHD3, LTBP1, SULT6B1, CEBPZOS, PRKD3, PRKD3-DT, PKDCC, MTA3, KCNG3, LOC107985876, C1GALT1C1L, LRPPRC, ENSG00000288707, ENSG00000276670, SIX3, SIX3-AS1, ENSG00000227799,
EFEMP1, CCDC85A, LOC100129434, ENSG00000271707, PUS10, PEX13, ENSG00000212978, DEMA1, CCT4, COMMD1, AC012368.1, LINC02579, AC007880.1, MEIS1, PROKR1, ANTXR1, TGFA, DYSF, SPR, DUSP11, DGUOK-AS1, LBX2, HK2-DT, KCMF1, ENSG00000290085,
TCF7L1-IT1, RNF181, ENSG00000288858, REEP1, RMND5A, ENSG00000266931, ANAPC1P2, RNU2-63P, LOC105374852, FOXI3, ENSG00000291142, ANKRD20A8P, ZNF514, ZNF892, ENSG00000289370, ANKRD36C, FAHD2B, ENSG00000279791, ANKRD36, ANKRD36B, UNC50, COA5, CRACDL, REV1, AFF3,
AC092667.1, LONRF2, CHST10, LOC105373508, CREG2, IL1R1, IL18R1, SLC9A2, POU3F3, AC018730.1, LINC01159, TGFBRAP1, FHL2, NCK2, RANBP2, SH3RF3, ENSG00000259863, AC011753.2, ANAPC1, FBLN7, PAX8, ENSG00000225398, INHBB, GLI2, LINC01823,
ENSG00000286481, CNTNAP5, CNTNAP5-DT, MIR4783, WDR33, AC012306.2, AMER3, LOC124907890, LYPD1, NCKAP5-AS2, UBXN4, ENSG00000289974, NXPH2, QTMAN, ZEB2, ENSG00000273537, ENSG00000277444, ENSG00000232606, ENSG00000287115, KIF5C, ARL5A, RPRM, BAZ2B, BAZ2B-AS1, LINC02478,
RBMS1, MIR4785, FIGN, COBLL1, AC019197.1, GALNT3, B3GALT1, AC073050.1, STK39, SPC25, ENSG00000214369, METTL5, UBR3, ITGA6, AC078883.2, RAPGEF4, RAPGEF4-AS1, MAP3K20, CHN1, HOXD8, ENSG00000237380, HOXD3, LINC01116, LINC01117, AGPS,
AGPS-DT, IFT70B, RBM45, SESTD1, ITGA4, ENSG00000234595, ITPRID2, ENSG00000260742, NCKAP1, FAM171B, ENSG00000227227, GULP1, SLC40A1, ASNSD1, ASDURF, ENSG00000286165, STAT4, HECW2, SF3B1, AC011997.1, AC079354.3, ENSG00000289490, ICA1L, CARF, WDR12,
PARD3B, CMKLR2, ADAM23, CREB1, ENSG00000223725, PLEKHM3, MAP2, UNC80, ERBB4, MREG, PECR, TMEM169, ARPC2, GPBAR1, CTDSP1, AC021016.3, RNF25, STK36, LINC01494, IHH, RETREG2, AC068946.3, MIR153-1, SPEG, LOC105373888,
ENSG00000231802, CT75, RNF228, SGPP2, AP1S3, WDFY1, ENSG00000286239, SERPINE2, DOCK10, SP110, ENSG00000279964, C2orf72, ECEL1, ENSG00000237126, NGEF, ARL4C, AGAP1, MLPH, ENSG00000289261, ERFE, ILKAP, TWIST2, RNPEPL1, MAB21L4, CROCC2,
ENSG00000225521, ANO7, ATG4B, THAP4, ENSG00000235151, PDCD1, TRIB3, TBC1D20, TCF15, SRXN1, TMEM74B, ENSG00000274269, FKBP1A, ENSG00000274322, MIR6869, ENSG00000226644, ENSG00000286022, AL121899.4, EBF4, ENSG00000241690, C20orf141, ADAM33, SPEF1, CENPB, LINC01730,
SHLD1, LRRN4, FERMT1, LAMP5, LAMP5-AS1, SLX4IP, JAG1, ENSG00000273998, PCSK2, AL359511.3, OVOL2, AL160411.1, SLC24A3, AL136090.1, ENSG00000287430, AL049648.1, ZNF337, HM13, MCTS2, FOXS1, DUSP15, TM9SF4, AL133343.1, ITCH, ENSG00000289720,
NCOA6, GGT7, MMP24, UQCC1, SCAND1, ENSG00000232406, AAR2, DSN1, TGM2, ENSG00000235408, EMILIN3, JPH2, FITM2, MIR3646, PKIG, CCN5, KCNK15, LINC01260, AL118522.1, RIMS4, PIGT, MMP9, CDH22, EYA2, ZMYND8,
ENSG00000289848, ENSG00000289895, NCOA3, AL137078.1, PREX1, RIPOR3-AS1, ENSG00000228663, DPM1, MOCS3, ENSG00000287886, RBM38, PCK1, ANKRD60, AL389889.1, AL365229.1, PSMA7, MTG2, ENSG00000289537, HRH3, CABLES2, LOC105376995, ENSG00000174403, MRGBP, OGFR-AS1, ENSG00000236527,
ENSG00000125514, ENSG00000225978, HAR1B, ENSG00000274915, BIRC7, MIR3196, FLJ16779, CHRNA4, LOC100130587, ENSG00000226390, SRMS, SLC2A4RG, ENSG00000279610, UCKL1, AL121581.2, NPBWR2, PCMTD2, LOC102724594, LOC102724652, ENSG00000286155, RBM11, ABCC13, NRIP1, BTG3, BTG3-AS1,
ADAMTS5, ENSG00000156273, SCAF4, EVA1C, LINC01690, TMEM50B, ENSG00000237945, ATP5PO, SLC5A3, MRPS6, ENSG00000272657, ENSG00000159216, ENSG00000226054, CLDN14-AS1, ENSG00000289221, SIM2, DSCR4, DSCR8, ERG, LCA5L, JCADP1, AP001626.1, PDE9A, U2AF1, ENSG00000286549,
HSF2BP, RRP1B, PWP2, GATD3, TRPM2, LINC00163, ADARB1, SSR4P1, COL18A1, ENSG00000273796, MIR6815, AL133493.2, LOC101928796, COL6A1, COL6A2, ENSG00000227438, SPATC1L, ENSG00000228404, AP000547.3, TPTEP1, CECR3, TUBA8, USP18, RIMBP3, AC000082.1,
SEPTIN5, SEPT5-GP1BB, MIR4761, ENSG00000236540, CCDC188, LINC02891, SCARF2, ENSG00000290981, LINC01637, AIFM3, CCDC116, PPM1F, ENSG00000224086, TOP3B, ENSG00000286129, ENSG00000253631, ZNF280B, ZNF280A, PRAME, PRAME-AS, ENSG00000253234, BCR, BCRP8, C22orf15, SLC2A11,
AP000350.5, LRP5L, CRYBB2P1, ENSG00000231933, SEZ6L, LOC105372971, ASPHD2, TFIP11, TFIP11-DT, MIAT, ENSG00000226912, ENSG00000289489, CCDC117, AC000035.1, OSM, ENSG00000249590, MTFP1, GAL3ST1, ENSG00000223831, OSBP2, INPP5J, PIK3IP1, ENSG00000228839, SYN3, LARGE1-AS1,
LINC01399, Z82244.2, Z82244.1, HMOX1, ENSG00000288778, APOL2, LOC100500719, PVALB, Z82185.1, ELFN2, CDC42EP1, SH3BP1, ENSG00000285304, H1-0, POLR2F, C22orf23, POLR2F-AS1, PICK1, TMEM184B, CSNK1E, KCNJ4, KDELR3, ENSG00000279833, SYNGR1, MGAT3,
ENSG00000235513, CHADL, TOB2, ENSG00000289841, TNFRSF13C, SEPTIN3, SERHL, ENSG00000274717, TSPO, SCUBE1-AS2, MPPED1, UPK3A, LOC107985535, LOC730668, ENSG00000182257, ENSG00000241990, ENSG00000235159, ENSG00000289044, ENSG00000197182, LOC105377205, BX539320.1, PANX2, AL022328.1, MAPK12, MAPK11,
CR559946.1, DENND6B, CPT1B, AC000050.1, RABL2B, RPL23AP82, CHL1, ENSG00000144455, LOC124906209, LOC105376944, SRGAP3, SRGAP3-AS4, CAMK1, IL17RE, PRRT3, VHL, IRAK2, ATP2B2, AC022001.3, PPARG, NUP210, ENSG00000223398, AC090952.2, RFTN1, LINC00690,
PLCL2, ENSG00000228956, KCNH8, ENSG00000229421, OXSM, NEK10, AC099535.2, RBMS3-AS3, CMTM8, AC097639.1, DCLK3, AC126118.1, CTDSPL, ITGA9-AS1, ENSG00000290076, VILL, MYD88, ACVR2B, ACVR2B-AS1, EXOG, SCN5A, MYRIP, CCK, AC018358.1, POMGNT2,
SNRK, ZNF852, ZNF660, EXOSC7, ZDHHC3, CDCP1, TMEM158, TREX1, COL7A1, CELSR3, BSN, BSN-DT, RNF123, MST1, IFRD2, HYAL1, ZMYND10, C3orf18, RAD54L2, UQCC5, SFMBT1, ENSG00000280417, WNT5A, WNT5A-AS1, ENSG00000174840,
AC092418.2, FLNB, AC137936.1, CADPS, PRICKLE2-AS3, TAFA4, UBA3, ARL6IP5, FRMD4B, ENSG00000163602, PPP4R2, LINC00960, HTR1F, LOC105377198, EPHA6, ARL6, RIOX2, AC026100.1, RPL24, ENSG00000244119, CEP97, ENSG00000242759, DUBR, DPPA2, CD200,
CCDC80, BOC, IGSF11, CFAP91, ENSG00000285585, NDUFB4, PARP14, HSPBAP1, PDIA5, MYLK, HEG1, LOC124909426, KLF15, PLXNA1, SEC61A1, COPG1, H1-10, MARK2P19, LINC02014, COL6A6, UBA5, ACAD11, RYK, AC016931.1, LINC01210,
MRAS, FAIM, CLSTN2, RASA2-IT1, GK5, U2SURP, U2SURP-AS1, AGTR1, GYG1, PFN2, ENSG00000289086, SELENOT, ENSG00000244265, RSRC1, LXN, MFSD1, AC080013.5, B3GALNT1, ACTRT3, AC078802.1, RPL22L1, TBL1XR1, ENSG00000240429, MAP6D1, CLCN2,
THPO, CHRD, BCL6, ENSG00000289331, ENSG00000290021, UTS2B, PLAAT1, LOC102724877, AC080129.1, APOD, ENSG00000282206, ENSG00000289929, MUC4, ENSG00000260261, UBXN7-AS1, PIGZ, MELTF, RPL35A, ENSG00000226435, ENSG00000291192, ZNF732, ZNF141, ENSG00000248564, AC079140.6, SLC49A3,
CPLX1, CTBP1, CTBP1-DT, FAM53A, FGFR3, MIR4800, AL645924.1, ENSG00000286900, DOK7, LRPAP1, ENSG00000270090, ENSG00000287786, ENSG00000286176, LINC02481, S100P, ENSG00000279859, SORCS2, ENSG00000290015, SH3TC1, HTRA3, CPZ, ENSG00000284648, RNA5SP155, ZNF518B, ENSG00000287154,
HS3ST1, ENSG00000287778, CC2D2A, FBXL5, PROM1, MED28, MED28-DT, ADGRA3, LGI2, SEL1L3, AC098680.2, KLF3, ENSG00000231160, LIAS, RPL9, N4BP2, ENSG00000205794, UCHL1, UCHL1-DT, ENSG00000285454, SHISA3, GNPDA2, SLC10A4, SGCB, SPATA18,
USP46, USP46-DT, LNX1, KDR, SRD5A3, ENSG00000288695, ENSG00000272969, NMU, EXOC1L, EXOC1-AS1, HOPX, LOC112268475, EPHA5, EPHA5-AS1, AC009570.1, ANKRD17-DT, RASSF6, CXCL6, CXCL3, CXCL2, ENSG00000289241, PARM1, STBD1, ENSG00000289515, BMP2K,
BMP2K-DT, PAQR3, ENSG00000249307, TMEM150C, MIR575, ENSG00000250546, ARHGAP24, ABCG2, RPL31P24, GPRIN3, SNCA-AS1, GRID2, ATOH1, UNC5C, ENSG00000271474, ENSG00000248161, SLC9B2, TET2, DKK2, ENSG00000288913, PITX2, AC106864.1, NDST3, PRSS12, ENSG00000291201,
AC093752.2, NDNF, ENSG00000250344, SMIM43, PP12613, INTU, PCDH18, NOCT, ENSG00000288785, MGARP, AC112236.2, MGST2, RNF150, HHIP, HHIP-AS1, ANAPC10, ABCE1, ENSG00000285713, LSM6, LRBA-AS1, FHDC1, GUCY1A1, PDGFC, ENSG00000250622, FNIP2,
NAF1, KLHL2, CPE, DDX60, HAND2, HAND2-AS1, HPGD, ENSG00000251584, GPM6A, DCTD, DUX4L8, AHRR, SLC9A3-OT1, ENSG00000225138, ENSG00000250385, ENSG00000248949, NKD2, CLPTM1L, ENSG00000286388, LINC01511, MRPL36, RN7SKP73, ADAMTS16, ADAMTS16-DT, DAP,
DAP-DT, ANKH, ENSG00000272057, AC022113.1, LOC646012, CDH18, PURPL, ENSG00000253940, RNU6-358P, NPR3, ADAMTS12, LOC124900957, ENSG00000290548, TTC23L, TTC23L-AS1, SPEF2, RANBP3L, SLC1A3-AS1, NIPBL, LIFR, LIFR-AS1, MIR3650, ENSG00000250629, GHR, AC008875.3,
PARP8, PELO-AS1, ITGA2, ITGA2-AS1, MOCS2, MOCS2-DT, NDUFS4, ENSG00000249069, ESM1, ELOVL7, ADAMTS6, TRIM23, TRAPPC13, SHLD3, LOC105379003, BDP1, FCHO2, ENSG00000272081, TMEM171, ENSG00000249743, IQGAP2, F2R, ENSG00000225407, AC108482.2, RASGRF2,
ENSG00000251450, AC026726.1, ENSG00000205464, VCAN, EDIL3, EDIL3-DT, MEF2C-AS2, ENSG00000245526, NR2F1-AS1, GLRX, GGCTP1, PCSK1, FAM174A, FAM174A-DT, ENSG00000272523, ENSG00000289260, ENSG00000224032, SNORA13, MCC, TICAM2, ENSG00000249249, CDO1, ENSG00000249112, AC113398.2, LMNB1,
LMNB1-DT, MEGF10, MEGF10-DT, CHSY3, HINT1, ENSG00000197536, ENSG00000283782, KIF3A, CCNI2, SEPTIN8, ENSG00000288758, FSTL4, C5orf15, VDAC1, AC008608.2, XTBD1, LINC01843, C5orf24, MACROH2A1, AC026691.1, ENSG00000164616, REEP2, DNAJC18, SMIM33, STING1,
ENSG00000286403, CXXC5, PFDN1, EIF4EBP3, SRA1, DND1, ENSG00000289478, NDFIP1, PRELID2, SH3RF2, GRXCR2, ARHGEF37, PPARGC1B, CSF1R, ENSG00000254333, SYNPO-AS2, SYNPO, CCDC69, SPARC, LSM11, TTC1, C1QTNF2, SLU7, GABRB2, LINC01366,
KCNIP1, SH3PXD2B, MIR5003, SFXN1, CPLX2, SIMC1, CLTB, CDHR2, LMAN2, FAM193B, ENSG00000272459, AC106795.3, ZNF879, AC136628.1, LTC4S, MGAT4B, FOXO1B, AC008443.4, LINC01600, LINC02521, ENSG00000288840, FAM50B, NRN1, DSP, ELOVL2,
ELOVL2-AS1, SMIM13, RNF182, STMND1, RNF144B, ALDH5A1, KIAA0319, H1-2, H2AC6, H2BC4, ENSG00000291336, H2BC5, ENSG00000289117, ENSG00000216331, H3C4, H2AC7, H2BC7, ENSG00000282988, H2BC8, H2AC8, H3C6, H2AC10P, H2BC10, ENSG00000290789, H3C9P,
BTN2A2, LOC105374988, RPL10P2, ZNF204P, ZNF391, H2BC13, H2AC13, ENSG00000217862, H2BC15, H2AC15, H2BC16P, H2BC17, H2AC17, ZSCAN16, ENSG00000176933, ZSCAN23, ENSG00000231162, SCAND3-AS1, HCG15, ZNF311, ENSG00000224312, POLR1H, POLR1HASP, ENSG00000278773, HLA-L,
TRIM39, RPP21, ENSG00000288805, DHX16, POU5F1, ENSG00000229836, ENSG00000288587, MICB-DT, ENSG00000289637, SLC44A4, EHMT2-AS1, CFB, CYP21A2, TNXB, ENSG00000286974, PRRT1, HLA-DQB1, TAP2, ENSG00000250264, HLA-Z, HLA-DOA, COL11A2, RNY4P10, MIR219A1, RING1,
ENSG00000288751, B3GALT4, TAPBP, DAXX, SYNGAP1, IP6K3, GRM4, DEF6, RPL10A, STK38, CPNE5, MIR4462, KCNK17, DAAM2, LRFN2, OARD1, ENSG00000231113, PTK7, LOC124901321, ENSG00000231881, TMEM151B, ENSG00000271857, CLIC5, TNFRSF21, PKHD1,
COL21A1, PRIM2, KHDRBS2, ADGRB3, ENSG00000230910, LOC127898563, COL19A1, COL9A1, SDHAF4, B3GAT2, KCNQ5, ENSG00000285844, ENSG00000290002, ENSG00000229862, MYO6, PHIP, AL356776.2, SH3BGRL2, UBE3D, RIPPLY2, AL139232.1, NT5E, BACH2, ENSG00000260271, FAXC,
PNISR, ENSG00000228506, TSTD3P, ENSG00000271099, LIN28B-AS1, ENSG00000290011, PREP, ENSG00000286084, RPS12P13, SMPD2, PPIL6, GPR6, GTF3C6, TRAF3IP2, LINC02541, TSPYL4, RFX6, VGLL2, ENSG00000287253, FAM184A, TBC1D32, RNF217-AS1, PTPRK, ENSG00000289190, L3MBTL3,
CCN2, LINC01013, MOXD1, SLC18B1, ENSG00000223586, ENSG00000277973, MAP7, MAP7-AS1, SLC35D3, ARFGEF3, VTA1, NMBR, FUCA2, HYMAI, RAB32, STXBP5, SASH1, PLEKHG1, ZBTB2, TIAM2, LOC115308161, AL355297.2, MIR4466, SNX9, SYNJ2,
EZR-AS1, AL627422.2, IGF2R, FRMD1, ENSG00000226445, ERMARD, DYNLT2, LINC00574, AC093627.7, ADAP1, COX19, AC102953.2, MAFK, ELFN1, ELFN1-AS1, MAD1L1, IQCE, AC073316.1, FOXK1, AC092428.1, RBAK, RBAK-RBAKDN, ENSG00000188365, AC093620.1, FSCN1,
INTS15, LOC124901582, ZNF853, ENSG00000290835, VWDE, SCIN, LOC107986768, POLR1F, ITGB8-AS1, DNAH11, RAPGEF5, PALS2, ENSG00000290106, SNX10, ENSG00000276771, HOXA5, HOXA3, ENSG00000272801, ENSG00000273433, HOXA9, HOXA10-AS, MIR196B, AC004080.1, EVX1-AS, PRR15,
ENSG00000223813, WIPF3, ENSG00000196295, ADCYAP1R1, BMPER, ENSG00000287249, EPDR1, TRGV7, ENSG00000226212, TRG-AS1, ENSG00000188185, COA1, MIR6838, GCK, CAMK2B, DDX56, IKZF1, GRB10, LINC01446, VSTM2A, ENSG00000280890, ENSG00000223475, NIPSNAP2, ZNF107, TMEM248,
SBDS, SBDSP1, AC211476.2, NSUN5, GTF2IRD1, AC211433.2, ENSG00000242073, POM121C, POR, MIR4651, STYXL1, MDH2, ZP3, UPK3B, MAGI2, GNAI1, GRM3, ABCB4, ZNF804B, STEAP2, STEAP2-AS1, CLDN12, ENSG00000273299, AC002456.1, CDK14,
CDK6-AS1, VPS50, GNGT1, CASD1, SGCE, PEG10, SEM1, DLX5, TAC1, SMURF1, ZBED8L, CYP3A5, LOC105375423, COPS6, PILRA, ENSG00000289690, ENSG00000289691, NYAP1, AC092849.3, ENSG00000184414, ENSG00000289886, PCOLCE-AS1, MUC12-AS1, IFT22, CUX1,
RASA4, PMPCB, DNAJC2, PSMC2, ENSG00000235354, SLC26A5, KMT2E, ENSG00000239569, PRKAR2B, ENSG00000233705, MIR3666, ENSG00000279086, ING3, ZNF800, ATP6V1F, FLNC-AS1, NRF1, AC078846.1, MEST, KLF14, PODXL, LOC101928782, PLXNA4, ENSG00000273297, PTN,
KIAA1549, TBXAS1, HIPK2, NDUFB2, NDUFB2-AS1, TMEM178B, DENND11, ARHGEF35, ENSG00000244198, CNTNAP2, AC006974.2, ENSG00000286171, AC073140.2, RNY3, RNY1, GHET1, ZNF783, ZNF746, ZNF467, REPIN1, AOC1, NOS3, LOC128092247, TMUB1, ENSG00000239911,
KMT2C, ACTR3B, ENSG00000289146, ENSG00000214106, AC099552.5, LOC389602, PTPRN2, VIPR2, AF067845.5, AC100810.3, CLN8-AS1, KBTBD11, ENSG00000289036, FAM66B, PRAG1, MFHAS1, MIR124-1HG, MSRA, ENSG00000260093, AC034111.2, RP1L1, LOC101929269, CTSB, FAM86B2-DT, FAM86B2,
ENSG00000284746, RNA5SP257, LZTS1, LGI3, PPP3CC, ENSG00000253125, TNFRSF10A, TNFRSF10A-DT, R3HCC1, ENSG00000253390, NEFL, ENSG00000287185, CCDC25, AC068672.1, NRG1, TTI2, SNORD13, DUSP26, LINC01605, AC124067.4, ZMAT4, GPAT4, ENSG00000253133, ANK1, ENSG00000289514,
POMK, CEBPD, SNAI2, ENSG00000288761, OPRK1, RGS20, MRPL15, LYN, FAM110B, CHD7, AC022182.1, ENSG00000285971, BHLHE22, BHLHE22-AS1, ENSG00000285655, PREX2, SULF1, TRPA1, ENSG00000250979, STAU2-AS1, ELOC, JPH1, HNF4G, ZFHX4-AS1, ENSG00000253919,
IL7, ENSG00000285744, STMN2, TPD52, MIR5708, AC009812.1, PAG1, FABP5, ENSG00000254027, ENSG00000290914, CHMP4C, SNX16, LINC02235, MMP16, ENSG00000253553, DECR1, C8orf88, AC010834.1, MIR378D2HG, MIR378D2, GEM, FSBP, RAD54B, GDF6, UQCRB,
UQCRB-AS1, MATN2, KCNS2, LRP12, KCNV1, TNFRSF11B, HAS2, MTSS1, LRATD2, ENSG00000253438, PVT1, LOC124902026, EFR3A, KCNQ3, ZFAT, AGO2, ENSG00000280303, SLC45A4, LINC01300, TSNARE1, AC134682.1, AC108002.1, ENSG00000291308, LY6S, MROH6,
MAPK15, ENSG00000254973, EPPK1, MIR6846, EXOSC4, AC109322.1, ENSG00000290230, SLC39A4, LRRC24, ZNG1A, DOCK8, DOCK8-AS1, DMRT1, SPATA6L, INSL4, RLN1, ERMP1, RANBP6, DMAC1, PTPRD-AS1, MPDZ, AL162386.2, AL137017.1, BNC2-AS1, CNTLN,
SLC24A2, AL158077.2, MIR31HG, TUSC1, CAAP1, SUGT1P1, PTENP1, PTENP1-AS, SPMIP6, ARID3C, CCL27, PHF24, TESK1, FBXO10, FRMPD1, TRMT10B, SHB, ENSG00000255872, CNTNAP3B, ENSG00000290549, ENSG00000172014, ZNG1E, ANKRD20A3P, ENSG00000290971, PGM5-AS1,
ENSG00000289159, CEMIP2, ZFAND5, ENSG00000288865, PCSK5, PCA3, FRMD3-AS1, GOLM1, AL161447.2, LINC02893, LINC01508, SYK, ENSG00000289123, WNK2, FAM120A, PHF2, AL133477.2, ANP32B, GABBR2, ANKS6, AL359710.1, MSANTD3, SMC2, NIPSNAP3B, CT70,
ZNF462, EPB41L4B, PTPN3, LPAR1, ZNF483, ZNF883, ENSG00000291094, BSPRY, TMEM268, MIR181A2HG, ENSG00000236643, OLFML2A, GAPVD1, PBX3, MVB12B, LMX1B, LMX1B-DT, AL162586.2, ST6GALNAC6, ST6GALNAC6-1, AL360268.2, DNM1, SLC27A4, TMSB4XP4, ENSG00000179082,
ENSG00000234789, ENSG00000224988, FNBP1, NCS1, HMCN2, PRDM12, LAMC3, ENSG00000246851, POMT1, PRRT1B, RAPGEF1, MED27, GBGT1, ENSG00000285245, RXRA, MIR4669, AL669970.2, PPP1R26, NACC2, LHX3, CCDC187, DKFZP434A062, CARD9, ENSG00000289701, LINC01451,
EGFL7, SNHG7, PTGDS, ENSG00000284341, SAPCD2, GRIN1, SLC34A3, NRARP, CACNA1B, CACNA1B-AS2, MT-ND2, MT-TI, MT-TQ, MT-TM, MT-CO1, MT-TW, MT-TA, MT-TN, MT-TC, MT-TY, MT-ND3, MT-ND4, MT-CO3, MT-TG, MT-TR,
MT-ND4L, MT-ND6, MT-CYB, MT-TE, MT-TT, MT-TP, ENSG00000236017, ENSG00000169084, ZBED1, PNPLA4, ENSG00000285679, ANOS1, MSL3, ENSG00000282840, TMSB4X, CTPS2, ADGRG2, MAP3K15, MBTPS2, ZFX, ZFX-AS1, PCYT1B, TMEM47, ENSG00000235510, LANCL3,
XK, AL121578.3, MID1IP1, AF241728.2, RPS11P7, AL592164.2, MAOB, ENSG00000270069, ZNF182, SPACA5, LOC791091, GRIPAP1, CLCN5, KDM5C, IQSEC2, TSR2, MTMR8, IGBP1, GDPD2, MED12, JPX, ENSG00000274430, ENSG00000276784, MAGEE1, SH3BGRL,
HMGN5, RPS6KA6, DIAPH2, SYTL4, ARMCX6, TMSB15A, GPRASP1, AL035427.1, AL035427.2, TCEAL9, BEX3, RNF128, AMMECR1, PLS3-AS1, CT47C1, RHOXF1P1, CHCHD2P1, STAG2, ENSG00000232412, SMARCA1, LOC105373334, ELF4, ENSG00000274775, ENSG00000290740, ENOX2,
INTS6L, INTS6L-AS1, ARHGEF6, ZIC3, LINC00632, TMEM185A, HMGB3, GABRE, ZNF185, PNMA6F, PNCK, PLXNB3, ENSG00000232725, SRPK3, ENSG00000284987, TMEM187, IRAK1, MIR718, AC245140.3, AC245140.2, TAFAZZIN, FAM50A, PLXNA3, GAB3
